Organism: Homo sapiens
Source: Gene Ontology annotations
Aspect: molecular function
Evidence codes: IBA biological aspect of ancestor; IDA direct assay; IEA electronic annotation

Genes annotated directly (1):
- HDC: enables, IDA PMID:22767596; IEA; IBA

GO term: histidine decarboxylase activity
Catalysis of the reaction: L-histidine = histamine + CO2.
Identifier: GO:0004398
Parent terms: is a carboxy-lyase activity
